Organism: Homo sapiens
Source: Harmonizome dataset Phosphosite Textmining Biological Term Annotations
Set type: biological term
Association: protein-biological term associations by occurrence of biological term in abstracts of publications describing phosphosite on protein
Measurement: association by text-mining

Genes (70):
- VAV1 (vav guanine nucleotide exchange factor 1)
- MAPK14 (mitogen-activated protein kinase 14)
- NOXA1 (NADPH oxidase activator 1)
- CDK1 (cyclin dependent kinase 1)
- FBXL2 (F-box and leucine rich repeat protein 2)
- EIF2S1 (eukaryotic translation initiation factor 2 subunit alpha)
- CIITA (class II major histocompatibility complex transactivator)
- STAT6 (signal transducer and activator of transcription 6)
- IRF5 (interferon regulatory factor 5)
- STAT4 (signal transducer and activator of transcription 4)
- CDK2 (cyclin dependent kinase 2)
- TP53 (tumor protein p53)
- LCK (LCK proto-oncogene, Src family tyrosine kinase)
- IDO1 (indoleamine 2,3-dioxygenase 1)
- FOS (Fos proto-oncogene, AP-1 transcription factor subunit)
- STAT1 (signal transducer and activator of transcription 1)
- CDC25A (cell division cycle 25A)
- NR1H2 (nuclear receptor subfamily 1 group H member 2)
- IRAK1 (interleukin 1 receptor associated kinase 1)
- NLRC4 (NLR family CARD domain containing 4)
- RB1 (RB transcriptional corepressor 1)
- CARD9 (caspase recruitment domain family member 9)
- LAT (linker for activation of T cells)
- SQSTM1 (sequestosome 1)
- PTK2B (protein tyrosine kinase 2 beta)
- STING1 (stimulator of interferon response cGAMP interactor 1)
- JAK2 (Janus kinase 2)
- SGK3 (serum/glucocorticoid regulated kinase family member 3)
- TSC2 (TSC complex subunit 2)
- JAK1 (Janus kinase 1)
- RIPK3 (receptor interacting serine/threonine kinase 3)
- LAT2 (linker for activation of T cells family member 2)
- MLKL (mixed lineage kinase domain like pseudokinase)
- TLR3 (toll like receptor 3)
- IKBKB (inhibitor of nuclear factor kappa B kinase subunit beta)
- ZAP70 (zeta chain of T cell receptor associated protein kinase 70)
- RPS6KB1 (ribosomal protein S6 kinase B1)
- CASP8 (caspase 8)
- NFATC4 (nuclear factor of activated T cells 4)
- STAT2 (signal transducer and activator of transcription 2)
- IRAK4 (interleukin 1 receptor associated kinase 4)
- IRF3 (interferon regulatory factor 3)
- ATG5 (autophagy related 5)
- PRKCD (protein kinase C delta)
- SRC (SRC proto-oncogene, non-receptor tyrosine kinase)
- MAPK8 (mitogen-activated protein kinase 8)
- PIP5K1C (phosphatidylinositol-4-phosphate 5-kinase type 1 gamma)
- PLCG1 (phospholipase C gamma 1)
- RELA (RELA proto-oncogene, NF-kB subunit)
- AKT1 (AKT serine/threonine kinase 1)
- TAB1 (TGF-beta activated kinase 1 (MAP3K7) binding protein 1)
- MAPK3 (mitogen-activated protein kinase 3)
- CHEK1 (checkpoint kinase 1)
- EIF4EBP1 (eukaryotic translation initiation factor 4E binding protein 1)
- CD247 (CD247 molecule)
- RPS6 (ribosomal protein S6)
- MAP3K8 (mitogen-activated protein kinase kinase kinase 8)
- KLF10 (KLF transcription factor 10)
- H2AX (H2A.X variant histone)
- IRF8 (interferon regulatory factor 8)
- CHUK (component of inhibitor of nuclear factor kappa B kinase complex)
- MAPK1 (mitogen-activated protein kinase 1)
- MAVS (mitochondrial antiviral signaling protein)
- IFNAR1 (interferon alpha and beta receptor subunit 1)
- NFKBIA (NFKB inhibitor alpha)
- CD300LB (CD300 molecule like family member b)
- STAT3 (signal transducer and activator of transcription 3)
- MTOR (mechanistic target of rapamycin kinase)
- EEF2 (eukaryotic translation elongation factor 2)
- IL6ST (interleukin 6 cytokine family signal transducer)

Gene set: immunity
